Organism: Gallus gallus
Source: Gene Ontology annotations
Aspect: cellular component
Evidence codes: IBA biological aspect of ancestor; IEA electronic annotation

Genes annotated directly (3):
- PPP4R4 (protein phosphatase 4 regulatory subunit 4): part of, IBA; IEA
- ANKRD28 (ankyrin repeat domain 28): part of, IEA
- PPP2CA (protein phosphatase 2 catalytic subunit alpha): part of, IEA

Further genes annotated to more specific terms (33):
- LOC121111712 (protein phosphatase 1 regulatory subunit 3E-like)
- PPP2R5C (protein phosphatase 2 regulatory subunit B'gamma)
- A0A8V0Y9D4
- GINS4 (GINS complex subunit 4 (Sld5 homolog))
- PPP2R2B (protein phosphatase 2 regulatory subunit Bbeta)
- PPP2R2D (protein phosphatase 2 regulatory subunit Bdelta)
- PPP1CA (protein phosphatase 1 catalytic subunit alpha)
- HRAS (HRas proto-oncogene, GTPase)
- PPP2R5E (protein phosphatase 2 regulatory subunit B'epsilon)
- PTPA (protein phosphatase 2 phosphatase activator)
- CNEP1R1 (CTD nuclear envelope phosphatase 1 regulatory subunit 1)
- PPP2CB (protein phosphatase 2 catalytic subunit beta)
- PPP2R5D (protein phosphatase 2 regulatory subunit B'delta)
- PPP4R3A (protein phosphatase 4 regulatory subunit 3A)
- PPP1CC (protein phosphatase 1 catalytic subunit gamma)
- PPP1CB (protein phosphatase 1 catalytic subunit beta)
- PPP2R3B (protein phosphatase 2 regulatory subunit B''beta)
- PPP2R2C (protein phosphatase 2 regulatory subunit Bgamma)
- PPP2R2A (protein phosphatase 2 regulatory subunit Balpha)
- SHOC2 (SHOC2, leucine rich repeat scaffold protein)
- PPP3R1 (protein phosphatase 3 regulatory subunit B, alpha)
- PPP4R1 (protein phosphatase 4 regulatory subunit 1)
- PPP1R12A (protein phosphatase 1 regulatory subunit 12A)
- PPP2R3A (protein phosphatase 2 regulatory subunit B''alpha)
- PPP2R5A (protein phosphatase 2 regulatory subunit B'alpha)
- PPP1R3A (protein phosphatase 1 regulatory subunit 3A)
- PPP1R3D (protein phosphatase 1 regulatory subunit 3D)
- PPP4R3B (protein phosphatase 4 regulatory subunit 3B)
- IER5 (immediate early response 5)
- NKD1 (naked cuticle homolog 1)
- ITPR1 (inositol 1,4,5-trisphosphate receptor type 1)
- PPP4R2 (protein phosphatase 4 regulatory subunit 2)
- WDR82 (WD repeat domain 82)

GO term: protein serine/threonine phosphatase complex
A complex, normally consisting of a catalytic and a regulatory subunit, which catalyzes the removal of a phosphate group from a serine or threonine residue of a protein.
Identifier: GO:0008287
Parent terms: is a phosphatase complex
Child terms with annotated genes: protein phosphatase type 2A complex (15); protein phosphatase type 1 complex (12); calcineurin complex (2); protein phosphatase 4 complex (4); Nem1-Spo7 phosphatase complex (1)
